# Anethole trithione CTD 00005404

Organism: Homo sapiens
Source: Enrichr library DSigDB
Set type: genes related to a drug: targets, kinase assay hits, perturbation signatures and literature links
Resource: http://tanlab.ucdenver.edu/DSigDB/DSigDBv1.0/

Genes (18):
AHR, AR, CALCA, CAT, GSR, GSS, HSPB1, NFE2L2, NFKB1, NR3C1, PTK2, PTPN1, PXN, RELA, TAC1, TDP1, TNF, VDR
